# Seminal vesicle

Organism: Rattus norvegicus
Source: miEAA, Published expressed tissue mature

microRNAs (257):
rno-miR-328a-3p, rno-miR-29c-3p, rno-miR-143-5p, rno-miR-9a-3p, rno-miR-107-3p, rno-miR-145-3p, rno-miR-203a-3p, rno-miR-126a-5p, rno-miR-139-3p, rno-miR-10a-5p, rno-miR-18a-5p, rno-miR-101b-3p, rno-miR-7a-5p, rno-miR-1-5p, rno-miR-205, rno-miR-1188-3p, rno-miR-204-5p, rno-miR-34a-5p, rno-miR-99a-3p, rno-miR-3593-3p, rno-miR-135a-5p, rno-miR-30d-3p, rno-miR-505-3p, rno-miR-494-3p, rno-miR-423-5p,
rno-miR-664-3p, rno-miR-30c-1-3p, rno-miR-374-5p, rno-let-7d-3p, rno-miR-221-3p, rno-miR-27b-3p, rno-miR-667-3p, rno-miR-129-1-3p, rno-miR-542-3p, rno-miR-7a-1-3p, rno-miR-146a-5p, rno-miR-99a-5p, rno-miR-31a-3p, rno-miR-3085, rno-miR-183-5p, rno-miR-186-5p, rno-miR-15b-3p, rno-miR-31a-5p, rno-miR-674-3p, rno-miR-126a-3p, rno-miR-3580-3p, rno-miR-324-5p, rno-miR-342-3p, rno-miR-96-5p, rno-miR-202-3p,
rno-miR-328a-5p, rno-miR-16-5p, rno-miR-200b-5p, rno-miR-3585-5p, rno-miR-218a-5p, rno-miR-145-5p, rno-miR-201-5p, rno-miR-192-5p, rno-miR-361-3p, rno-miR-142-5p, rno-miR-19a-3p, rno-miR-429, rno-miR-582-3p, rno-miR-26b-5p, rno-miR-106b-5p, rno-let-7e, rno-miR-30c-5p, rno-miR-125b-5p, rno-miR-150-5p, rno-let-7b, rno-let-7i, rno-miR-21-5p, rno-let-7f-5p, rno-miR-210-3p, rno-miR-652-3p,
rno-miR-497-5p, rno-miR-1949, rno-miR-188-5p, rno-miR-27a-3p, rno-miR-532-3p, rno-miR-142-3p, rno-miR-340-3p, rno-miR-26b-3p, rno-miR-29a-3p, rno-miR-347, rno-miR-136-5p, rno-miR-3549, rno-miR-3559-5p, rno-miR-471-5p, rno-miR-211-5p, rno-miR-30b-3p, rno-miR-30e-3p, rno-miR-223-3p, rno-miR-3588, rno-miR-101a-3p, rno-miR-133a-3p, rno-miR-17-5p, rno-miR-34b-5p, rno-miR-32-5p, rno-miR-211-3p,
rno-miR-148b-3p, rno-miR-144-5p, rno-miR-3573-3p, rno-miR-331-5p, rno-miR-182, rno-miR-652-5p, rno-miR-139-5p, rno-miR-199a-3p, rno-miR-20a-5p, rno-miR-7b, rno-miR-34c-5p, rno-miR-181a-5p, rno-miR-352, rno-let-7b-3p, rno-miR-200b-3p, rno-miR-296-5p, rno-miR-19b-3p, rno-miR-338-3p, rno-miR-25-3p, rno-miR-10b-5p, rno-miR-181d-5p, rno-miR-3547, rno-miR-301a-3p, rno-miR-20b-5p, rno-miR-361-5p,
rno-miR-409a-3p, rno-miR-181c-5p, rno-miR-451-5p, rno-miR-93-5p, rno-miR-369-3p, rno-miR-135b-5p, rno-miR-130a-3p, rno-miR-200a-3p, rno-miR-466b-3p, rno-miR-872-5p, rno-miR-92b-3p, rno-miR-140-3p, rno-miR-30b-5p, rno-miR-141-3p, rno-miR-337-3p, rno-miR-322-3p, rno-miR-26a-5p, rno-miR-362-5p, rno-miR-3558-3p, rno-miR-505-5p, rno-miR-200c-3p, rno-let-7d, rno-miR-23b-3p, rno-miR-582-5p, rno-miR-300-5p,
rno-miR-193a-3p, rno-miR-298-5p, rno-miR-29c-5p, rno-miR-29b-3p, rno-miR-362-3p, rno-miR-125a-3p, rno-miR-1224, rno-miR-30e-5p, rno-miR-15b-5p, rno-miR-363-3p, rno-let-7a-1-3p, rno-miR-185-5p, rno-miR-196c-5p, rno-miR-33-5p, rno-miR-421-3p, rno-miR-499-5p, rno-miR-320-3p, rno-miR-542-5p, rno-miR-425-5p, rno-miR-143-3p, rno-miR-30a-5p, rno-miR-125a-5p, rno-miR-190a-5p, rno-miR-324-3p, rno-miR-191a-3p,
rno-miR-103-3p, rno-let-7c-1-3p, rno-miR-152-3p, rno-miR-224-5p, rno-miR-450a-5p, rno-miR-130b-3p, rno-miR-483-3p, rno-let-7c-5p, rno-miR-327, rno-miR-335, rno-miR-151-5p, rno-miR-146b-5p, rno-miR-10b-3p, rno-miR-196b-5p, rno-miR-30c-2-3p, rno-miR-375-3p, rno-miR-194-5p, rno-miR-484, rno-miR-490-5p, rno-miR-29a-5p, rno-miR-222-3p, rno-miR-2985, rno-miR-22-3p, rno-miR-22-5p, rno-miR-1-3p,
rno-miR-196a-5p, rno-miR-3544, rno-miR-200a-5p, rno-miR-9a-5p, rno-let-7a-5p, rno-miR-98-5p, rno-miR-547-3p, rno-miR-181a-1-3p, rno-miR-672-5p, rno-miR-92a-3p, rno-miR-150-3p, rno-miR-331-3p, rno-miR-24-2-5p, rno-miR-340-5p, rno-miR-365-3p, rno-miR-702-3p, rno-miR-378a-5p, rno-miR-100-5p, rno-miR-30d-5p, rno-miR-128-3p, rno-miR-378a-3p, rno-miR-322-5p, rno-miR-214-3p, rno-miR-455-3p, rno-miR-3584-5p,
rno-miR-30a-3p, rno-miR-129-2-3p, rno-miR-483-5p, rno-miR-326-3p, rno-miR-99b-5p, rno-miR-290, rno-miR-212-3p, rno-miR-28-5p, rno-miR-369-5p, rno-miR-329-3p, rno-miR-500-3p, rno-miR-24-3p, rno-miR-181b-5p, rno-miR-133b-3p, rno-miR-598-3p, rno-miR-195-5p, rno-miR-199a-5p, rno-miR-466b-5p, rno-miR-154-5p, rno-miR-10a-3p, rno-miR-133a-5p, rno-miR-490-3p, rno-miR-345-5p, rno-miR-23a-3p, rno-miR-1249,
rno-miR-466b-2-3p, rno-miR-190a-3p, rno-miR-511-3p, rno-miR-532-5p, rno-miR-202-5p, rno-miR-140-5p, rno-miR-219a-5p
